# oenocyte

Organism: Drosophila melanogaster
Source: FlyBase phenotype annotations (phenotypic class, or the anatomical structure affected)

Large cell located in a cluster or row under the abdominal epidermis, to which it is as attached.

Genes whose perturbation gives this phenotype (2):
- hh (hedgehog): hh<Mir> PMID:9367426
- AMPKalpha (AMP-activated protein kinase alpha subunit): AMPKα<3> PMID:20862213

Further genes annotated to more specific terms (18):
- abd-A (abdominal A)
- ACC (Acetyl-CoA carboxylase)
- aop (anterior open)
- aos (argos)
- ato (atonal)
- boss (bride of sevenless)
- CycG (Cyclin G)
- Cyp4g1 (Cytochrome P450 4g1)
- exd (extradenticle)
- Gp93 (Glycoprotein 93)
- how (held out wings)
- hth (homothorax)
- pnt (pointed)
- rho (rhomboid)
- salm (spalt major)
- spi (spitz)
- svp (seven up)
- upd2 (unpaired 2)

Identifier: FBbt:00004995
Parent terms: is a somatic cell; part of epidermis
Child terms with annotated genes: embryonic/larval oenocyte (18)
